# antioxidant activity

Organism: Danio rerio
Source: ZFIN single-gene phenotypes, by affected structure or process
Aspect: molecular function

Inhibition of the reactions brought about by dioxygen (O2) or peroxides. Usually the antioxidant is effective because it can itself be more easily oxidized than the substance protected. The term is often applied to components that can trap free radicals, thereby breaking the chain reaction that normally leads to extensive biological damage.

Genes whose perturbation gives this phenotype (2):
- pycr1a (pyrroline-5-carboxylate reductase 1a): (decreased efficacy) pycr1a<cy51/cy51> (AB) ZDB-PUB-190517-1
- sf3b4 (splicing factor 3b, subunit 4): (process quality) sf3b4<hi1159Tg/hi1159Tg> ZDB-PUB-240321-6

Further genes annotated to more specific terms (3):
- ciao3 (cytosolic iron-sulfur assembly component 3)
- mpx (myeloid-specific peroxidase)
- pink1 (PTEN induced kinase 1)

Identifier: GO:0016209
Parent terms: is a molecular_function
Child terms with annotated genes: peroxidase activity (3); superoxide dismutase activity (2)
